# AOC3

Organism: Homo sapiens
Source: miEAA, NPInter mature

microRNAs (3):
hsa-miR-149-3p hsa-miR-3190-5p hsa-miR-221-3p
